Organism: Homo sapiens
Source: miEAA, NPInter mature

microRNAs (20):
- hsa-miR-497-3p
- hsa-miR-195-3p
- hsa-miR-1227-3p
- hsa-miR-129-1-3p
- hsa-miR-129-2-3p
- hsa-miR-320b
- hsa-miR-15b-3p
- hsa-miR-181c-3p
- hsa-miR-4262
- hsa-miR-16-1-3p
- hsa-miR-6838-5p
- hsa-miR-193a-3p
- hsa-miR-181a-3p
- hsa-miR-424-3p
- hsa-miR-193b-3p
- hsa-miR-129-5p
- hsa-miR-181d-5p
- hsa-miR-15a-3p
- hsa-miR-744-3p
- hsa-miR-181b-5p

microRNA set: KMT2A
